Relations of Homo sapiens PTGES2 in MSigDB transcription factor motif sets, through Pathway Commons

PTGES2 has its expression controlled by CDX2; MAFG; MAX; MYC; NFE2L1; SP1.